Organism: Homo sapiens
Source: DGIdb

Targets (4):
- APLN (apelin): NCI
- BDNF (brain derived neurotrophic factor): NCI
- IL2 (interleukin 2): NCI
- ITGB2 (integrin subunit beta 2): NCI

Compound: CYCLOOXYGENASE INHIBITOR
